int3D embryonic
Caenorhabditis elegans, Alliance of Genome Resources curated wild-type expression

Intestinal cell of the third intestinal ring, dorsal side.

Identifier: WBbt:0004354
Parent terms: is a intestinal cell

Genes expressed here (7):
- F53H8.3 (Major facilitator superfamily (MFS) profile domain-containing protein): (Nematoda Life Stage, in situ reporter) PMID:11997343
- cpr-1 (Gut-specific cysteine proteinase): (Nematoda Life Stage, in situ reporter) PMID:9761670
- nhr-79 (Nuclear hormone receptor family member nhr-79;Nuclear receptor domain-containing protein): (Nematoda Life Stage, in situ reporter) PMID:11997343
- rpl-5 (Large ribosomal subunit protein uL18): (Nematoda Life Stage, in situ reporter) PMID:11997343
- cln-3.1 (Battenin): (Nematoda Life Stage, in situ reporter) PMID:16435200
- srh-2 (G protein-coupled receptor;Serpentine Receptor, class H): (Nematoda Life Stage, immunohistochemistry) PMID:7781887
- elt-2 (Transcription factor elt-2): (Nematoda Life Stage, immunohistochemistry) PMID:9659934; (Nematoda Life Stage, in situ reporter) PMID:9659934
